# Blast cells, Blood

Organism: Homo sapiens
Source: singleCellBase
Tissue: Blood

Markers, PMID 28091601 (1):
- CD34 (CD34 molecule)

Markers, PMID 30810468 (2):
CD34 GATA2

Papers: Massively parallel digital transcriptional profiling of single cells | Role of alternative polyadenylation dynamics in acute myeloid leukaemia at single-cell resolution
